Reading Disabilities
Homo sapiens, DisGeNET, all sources

UMLS: C0871215
Class: Mental or Behavioral Dysfunction

Score 0.1 to 0.3 (1):
- KIAA0319 (KIAA0319)

Score below 0.1, mostly text-mined (26):
- DCDC2 (doublecortin domain containing 2)
- MOG (myelin oligodendrocyte glycoprotein)
- ROBO1 (roundabout guidance receptor 1)
- TDP2 (tyrosyl-DNA phosphodiesterase 2)
- KIAA0319L (KIAA0319 like)
- DNAAF4 (dynein axonemal assembly factor 4)
- DYX8 (dyslexia susceptibility 8)
- DRD1 (dopamine receptor D1)
- HLA-DRB1 (major histocompatibility complex, class II, DR beta 1)
- OTX1 (orthodenticle homeobox 1)
- SLC6A3 (solute carrier family 6 member 3)
- TRD (T cell receptor delta locus)
- TRC-GCA24-1 (tRNA-Cys (GCA) 24-1)
- WASF1 (WASP family member 1)
- SEMA4F (ssemaphorin 4F)
- WASF3 (WASP family member 3)
- DYX3 (dyslexia susceptibility 3)
- SHC2 (SHC adaptor protein 2)
- ACOT13 (acyl-CoA thioesterase 13)
- ZNF385D (zinc finger protein 385D)
- FOXP2 (forkhead box P2)
- RBM45 (RNA binding motif protein 45)
- DYX5 (dyslexia susceptibility 5)
- DYX6 (dyslexia susceptibility 6)
- PRTG (protogenin)
- DYX9 (dyslexia susceptibility 9)
